autosomal dominant intellectual developmental disorder 10
Rattus norvegicus, Alliance of Genome Resources disease annotations

An autosomal dominant intellectual developmental disorder that has material basis in an autosomal dominant mutation of the CACNG2 gene on chromosome 22q12.3.

Identifier: DOID:0070040
Synonyms: autosomal dominant mental retardation 10; autosomal dominant non-syndromic intellectual disability 10; CACNG2-RELATED CONDITION; INTELLECTUAL DISABILITY, AUTOSOMAL DOMINANT 10; MRD10
Parent terms: is a autosomal dominant intellectual developmental disorder
Evidence codes: IEA electronic annotation

Associated genes (1):
- Cacng2 (calcium voltage-gated channel auxiliary subunit gamma 2): implicated via orthology, IEA based on CACNG2 (Hsa)
